# sterol transfer activity

Organism: Nakaseomyces glabratus CBS 138
Source: Gene Ontology annotations
Aspect: molecular function
Evidence codes: IEA electronic annotation

Removes a sterol from a membrane or a monolayer lipid particle, transports it through the aqueous phase while protected in a hydrophobic pocket, and brings it to an acceptor membrane or lipid particle.

Genes annotated directly (1):
- CAGL0K12760g: enables, IEA

Identifier: GO:0120015
Synonyms: sterol carrier activity
Parent terms: is a lipid transfer activity
